increased beta-galactosidase level
Mus musculus, Mouse Genome Informatics, Mammalian Phenotype annotations of single-gene genotypes

increased level of the hydrolase enzyme that catalyzes the hydrolysis of beta-galactosides into monosaccharides

Identifier: MP:0020261
Synonyms: increased beta-D-galactanase level; increased beta-D-galactoside galactohydrolase level; increased beta-D-lactosidase level; increased beta-gal level; increased beta-lactosidase level; increased exo-(1->4)-beta-D-galactanase level
Parent terms: is a increased enzyme/coenzyme level; is a abnormal beta-galactosidase level

Genes whose perturbation gives this phenotype (2):
- Psap (prosaposin): Psap<tm1Suz>/Psap<tm1Suz> PMID:20175216
- Lyset (lysosomal enzyme trafficking factor): Lyset<em1Janc>/Lyset<em1Janc> PMID:36074821; Lyset<em2Janc>/Lyset<em2Janc> PMID:36074821; Lyset<em1Janc>/Lyset<em2Janc> PMID:36074821
